Organism: Homo sapiens
Source: miEAA, miRTarBase mature

microRNAs (2):
- hsa-miR-1-3p
- hsa-miR-26b-5p

microRNA set: TRAPPC3
